Relations of Homo sapiens METTL24 in curated interaction databases, through Pathway Commons

METTL24 interacts with RIGI (BioGRID) [PMID 32513696].